# box C/D sno(s)RNA 3'-end processing

Organism: Canis lupus familiaris
Source: Gene Ontology annotations
Aspect: biological process
Evidence codes: IBA biological aspect of ancestor; IEA electronic annotation

Any process involved in forming the mature 3' end of a box C/D RNA molecule.

Genes annotated directly (3):
- FBL (fibrillarin): involved in, IBA; IEA
- FBLL1 (fibrillarin like rRNA 2'-O-methyltransferase 1): involved in, IBA; IEA
- LARP7 (La ribonucleoprotein 7, transcriptional regulator): involved in, IEA

Identifier: GO:0000494
Synonyms: box C/D RNA 3' end processing
Parent terms: is a sno(s)RNA 3'-end processing; is a box C/D sno(s)RNA processing
